Organism: Homo sapiens
Source: Harmonizome dataset GeneRIF Biological Term Annotations
Set type: biological term
Association: gene-biological term associations from literature-supported statements describing functions of genes
Measurement: association by literature curation

Genes (48):
- ACE2 (angiotensin converting enzyme 2)
- ADORA2A (adenosine A2a receptor)
- ADRB3 (adrenoceptor beta 3)
- AQP4 (aquaporin 4)
- ASCL1 (achaete-scute family bHLH transcription factor 1)
- ATF1 (activating transcription factor 1)
- AVP (arginine vasopressin)
- CALCA (calcitonin related polypeptide alpha)
- CDH2 (cadherin 2)
- CHRM2 (cholinergic receptor muscarinic 2)
- CHRNA3 (cholinergic receptor nicotinic alpha 3 subunit)
- CHRNB2 (cholinergic receptor nicotinic beta 2 subunit)
- CREB1 (cAMP responsive element binding protein 1)
- CX3CR1 (C-X3-C motif chemokine receptor 1)
- EGF (epidermal growth factor)
- FAS (Fas cell surface death receptor)
- FGF10 (fibroblast growth factor 10)
- FGF2 (fibroblast growth factor 2)
- GLE1 (GLE1 RNA export mediator)
- GRM4 (glutamate metabotropic receptor 4)
- HRH3 (histamine receptor H3)
- IL1B (interleukin 1 beta)
- IL6 (interleukin 6)
- INS (insulin)
- INSM1 (INSM transcriptional repressor 1)
- KIT (KIT proto-oncogene, receptor tyrosine kinase)
- LGR5 (leucine rich repeat containing G protein-coupled receptor 5)
- LMNA (lamin A/C)
- MIR124-1 (microRNA 124-1)
- MIR371A (microRNA 371a)
- MIR9-1 (microRNA 9-1)
- NES (nestin)
- NEUROD1 (neuronal differentiation 1)
- NEUROG1 (neurogenin 1)
- OLIG2 (oligodendrocyte transcription factor 2)
- PAX6 (paired box 6)
- PGR (progesterone receptor)
- RMST (rhabdomyosarcoma 2 associated transcript)
- SCO2 (synthesis of cytochrome C oxidase 2)
- SHH (sonic hedgehog signaling molecule)
- SOD1 (superoxide dismutase 1)
- SOX2 (SRY-box transcription factor 2)
- TAC1 (tachykinin precursor 1)
- TGFB1 (transforming growth factor beta 1)
- TNF (tumor necrosis factor)
- TRPV1 (transient receptor potential cation channel subfamily V member 1)
- TRPV4 (transient receptor potential cation channel subfamily V member 4)
- VCP (valosin containing protein)

Gene list: neurogenic
